# pleomorphic adenoma

Organism: Rattus norvegicus
Source: Alliance of Genome Resources disease annotations
Evidence codes: IEA electronic annotation

A gastrointestinal system benign neoplasm that is a located in the salivary glands.

Associated genes (1):
- Plag1 (PLAG1 zinc finger): implicated via orthology, IEA based on PLAG1 (Hsa)

Identifier: DOID:452
Synonyms: chondroid syringoma; chondroid syringomas; mixed salivary gland tumor; mixed tumor of the salivary gland; pleomorphic adenomas; pleomorphic salivary gland adenoma
Parent terms: is a gastrointestinal system benign neoplasm; is a adenoma; is a Salivary Gland Neoplasms; is a Complex and Mixed Neoplasms
